dopamine neurotransmitter receptor activity
Rattus norvegicus, Gene Ontology annotations

Combining with the neurotransmitter dopamine to initiate a change in cell activity.

Identifier: GO:0004952
Parent terms: is a postsynaptic neurotransmitter receptor activity
Child terms with annotated genes: dopamine neurotransmitter receptor activity, coupled via Gs (2); dopamine neurotransmitter receptor activity, coupled via Gi/Go (3)
Aspect: molecular function
Evidence codes: IDA direct assay; IEA electronic annotation; ISO sequence orthology; TAS traceable author statement

Genes annotated directly (5):
- Drd1 (dopamine receptor D1): enables, IEA; ISO
- Drd2 (dopamine receptor D2): enables, IEA; ISO
- Drd3 (dopamine receptor D3): enables, TAS PMID:1975644; IEA
- Drd4 (dopamine receptor D4): enables, IEA; ISO
- Drd5 (dopamine receptor D5): enables, IDA PMID:1831904; IEA; ISO
